Structure: ASGR
Species: Caenorhabditis elegans
Database: Alliance of Genome Resources curated wild-type expression
Description: one member of Amphid neurons, single ciliated endings, probably chemo-sensory; project into ring via commissure from ventral ganglion, make diverse synaptic connections in ring neuropil
Identifier: WBbt:0003891
Parent terms: is a lateral ganglion right neuron; is a ASG; is a head neuron; is a embryonic cell; part of amphid right sensillum

Genes expressed here (98):
- del-4 (Amiloride-sensitive sodium channel): (Nematoda Life Stage, in situ reporter) PMID:29301909
- clhm-1 (Calcium homeostasis modulator protein): (Nematoda Life Stage, in situ reporter) PMID:23884934
- eat-4 (Major facilitator superfamily (MFS) profile domain-containing protein;putative vesicular glutamate transporter eat-4): (Nematoda Life Stage, in situ reporter) PMID:33378642; (Nematoda Life Stage, in situ reporter) PMID:24243022
- pnc-1 (nicotinamidase): (Nematoda Life Stage, in situ reporter) PMID:24753121
- dkf-2 (Serine/threonine-protein kinase dkf-2): (Nematoda Life Stage, in situ reporter) PMID:19671928
- arrd-4 (Arrestin C-terminal-like domain-containing protein): (Nematoda Life Stage, in situ reporter) PMID:15693946; (Nematoda Life Stage, in situ reporter) PMID:33378642
- flp-22 (SPSAKWMRF-amide 3): (Nematoda Life Stage, in situ reporter) PMID:15236235
- flp-6 (QQDSEVEREMM): (Nematoda Life Stage, in situ reporter) PMID:15236235
- cank-26 (Cilia- and flagella-associated protein 157): (Nematoda Life Stage, in situ reporter) PMID:15693946
- odr-4 (Odorant response abnormal protein 4): (Nematoda Life Stage, in situ reporter) PMID:9590179; (Nematoda Life Stage, in situ reporter) PMID:24603482
- olrn-1 (G_PROTEIN_RECEP_F1_2 domain-containing protein): (Nematoda Life Stage, in situ reporter) PMID:17986337
- tax-4 (Cyclic nucleotide-gated channel): (Nematoda Life Stage, in situ reporter) PMID:8893027
- Y55D5A.1 (Mediator complex subunit 8): (Nematoda Life Stage, in situ reporter) PMID:15693946
- dmd-9 (DM domain-containing protein): (L4 larva Ce, expression assay) PMID:36454093
- odr-8 (Ufm1-specific protease): (Nematoda Life Stage, in situ reporter) PMID:24603482
- srw-119 (G-protein coupled receptors family 1 profile domain-containing protein): (Nematoda Life Stage, in situ reporter) PMID:29293491
- osm-6 (Intraflagellar transport protein 52 C-terminal domain-containing protein): (Nematoda Life Stage, in situ reporter) PMID:9475731
- srt-27 (Serpentine Receptor, class T): (Nematoda Life Stage, in situ reporter) PMID:29293491
- hlh-29 (BHLH domain-containing protein): (Nematoda Life Stage, in situ reporter) PMID:17258327
- ceh-44 (Homeobox protein cut-like ceh-44): (L4 larva Ce, expression assay) PMID:32814896
- gcy-15 (Receptor-type guanylate cyclase gcy-15): (Nematoda Life Stage, in situ reporter) PMID:16547101
- capa-1 (LYMARV-amide): (Nematoda Life Stage, in situ reporter) PMID:32350283
- zfh-2 (Zinc Finger and Homeobox;Zinc finger homeobox protein 4;Zinc finger protein): (L4 larva Ce, expression assay) PMID:32814896
- eppl-1 (Ethanolamine-phosphate phospho-lyase homolog 1): (Nematoda Life Stage, in situ reporter) PMID:29301909
- ceh-74 (Homeobox domain-containing protein): (L4 larva Ce, in situ reporter) PMID:32814896
- ceh-37 (Homeobox domain-containing protein;Homeobox protein ceh-37): (L4 larva Ce, expression assay) PMID:32814896
- ceh-21 (Homeobox protein ceh-21): (L4 larva Ce, in situ reporter) PMID:32814896
- ceh-89 (Homeodomain-only protein): (L4 larva Ce, expression assay) PMID:32814896
- nhr-83 (pseudo): (Nematoda Life Stage, in situ reporter) PMID:10545240
- tyra-2 (Tyramine receptor tyra-2): (Nematoda Life Stage, in situ reporter) PMID:15953361; (Nematoda Life Stage, in situ reporter) PMID:31320626
- ceh-57 (Homeobox domain-containing protein): (L4 larva Ce, in situ reporter) PMID:32814896
- ceh-88 (Homeobox domain-containing protein): (L4 larva Ce, in situ reporter) PMID:32814896
- che-7 (Innexin): (Nematoda Life Stage, in situ reporter) PMID:19621339
- mps-1 (MiRP K channel accessory Subunit): (Nematoda Life Stage, in situ reporter) PMID:12533541
- ceh-82 (Homeobox domain-containing protein): (L4 larva Ce, in situ reporter) PMID:32814896
- ins-1 (Insulin-like peptide INSL5): (Nematoda Life Stage, in situ reporter) PMID:17079685
- irx-1 (Putative iroquois-class homeodomain protein irx-1): (L4 larva Ce, in situ reporter) PMID:32814896
- mir-234 (ncRNA): (adult Ce, in situ reporter) PMID:31200102; (3-fold embryo Ce, in situ reporter) PMID:31200102; 2 more
- tax-2 (Cyclic nucleotide-binding domain-containing protein): (Nematoda Life Stage, in situ reporter) PMID:8893026
- fut-1 (Alpha-(1,3)-fucosyltransferase fut-1): (Nematoda Life Stage, in situ reporter) PMID:17369288
- sod-5 (Superoxide dismutase): (L3 larva Ce, in situ reporter) PMID:19056880
- unc-30 (Homeobox domain-containing protein;Homeobox protein unc-30): (Nematoda Life Stage, immunohistochemistry) PMID:7997265; (L4 larva Ce, in situ reporter) PMID:32814896
- ceh-100 (Homeobox domain-containing protein): (L4 larva Ce, expression assay) PMID:32814896
- che-3 (Cytoplasmic dynein 2 heavy chain 1): (Nematoda Life Stage, in situ reporter) PMID:10790327
- npr-10 (G-protein coupled receptors family 1 profile domain-containing protein): (Nematoda Life Stage, in situ reporter) PMID:34465863
- ets-5 (ETS domain-containing protein;ETS domain-containing transcription factor ets-5): (Nematoda Life Stage, in situ reporter) PMID:28193866
- nphp-1 (Nephrocystin-1-like protein): (Nematoda Life Stage, in situ reporter) PMID:15693946
- ddn-1 (Protein containing ALS2cr12 (ALS2CR12) signature): (Nematoda Life Stage, in situ reporter) PMID:29301909
- nphp-4 (uncharacterized protein): (Nematoda Life Stage, in situ reporter) PMID:15693946
- ceh-38 (Homeobox protein ceh-38;One cut domain family member): (L4 larva Ce, in situ reporter) PMID:32814896
- osm-9 (Ion transport domain-containing protein): (Nematoda Life Stage, in situ reporter) PMID:9334401
- ceh-39 (Homeobox protein ceh-39): (L4 larva Ce, in situ reporter) PMID:32814896
- flp-13 (SPSAVPLIRF-amide): (Nematoda Life Stage, in situ reporter) PMID:33378642; (Nematoda Life Stage, in situ reporter) PMID:15236235; 1 more
- bra-1 (MYND-type domain-containing protein): (Nematoda Life Stage, in situ reporter) PMID:11353865
- glb-5 (Globin domain-containing protein): (Nematoda Life Stage, in situ reporter) PMID:19285466
- ncs-1 (Neuronal calcium sensor 1): (Nematoda Life Stage, in situ reporter) PMID:28143932; (Nematoda Life Stage, in situ reporter) PMID:11343658
- npr-15 (Neuropeptide receptor 15): (Nematoda Life Stage, in situ reporter) PMID:22124329
- dop-4 (Dopamine receptor 4): (Nematoda Life Stage, in situ reporter) PMID:16001968
- flp-34 (FMRF-Like Peptide): (Nematoda Life Stage, in situ reporter) PMID:32576621
- npr-1 (Neuropeptide receptor npr-1): (Nematoda Life Stage, in situ reporter) PMID:28143932; (Nematoda Life Stage, in situ reporter) PMID:19349961; 1 more
- ceh-54 (Homeobox domain-containing protein): (L4 larva Ce, in situ reporter) PMID:32814896
- lin-29 (C2H2-type domain-containing protein;Zinc finger transcription factor lin-29): (adult Ce, expression assay) PMID:30599092; (L4 larva Ce, expression assay) PMID:30599092
- acr-5 (Acetylcholine receptor subunit alpha-type acr-5): (Nematoda Life Stage, in situ reporter) PMID:33378642
- ceh-41 (Homeobox domain-containing protein): (L4 larva Ce, in situ reporter) PMID:32814896
- npr-5 (G-protein coupled receptors family 1 profile domain-containing protein): (Nematoda Life Stage, in situ reporter) PMID:19356718
- tbb-4 (Tubulin beta-4 chain): (Nematoda Life Stage, in situ reporter) PMID:20421600
- plc-1 (1-phosphatidylinositol 4,5-bisphosphate phosphodiesterase epsilon-1;Phosphoinositide phospholipase C): (Nematoda Life Stage, in situ reporter) PMID:23887678
- odr-2 (Homolog of Odr-2 (Two);Protein quiver;Protein sleepless): (Nematoda Life Stage, in situ reporter) PMID:33378642; (Nematoda Life Stage, in situ reporter) PMID:11139503
- kin-29 (Serine/threonine-protein kinase kin-29): (Nematoda Life Stage, in situ reporter) PMID:11832225
- ugt-50 (Putative UDP-glucuronosyltransferase ugt-50;UDP-glucuronosyltransferase;glucuronosyltransferase): (Nematoda Life Stage, in situ reporter) PMID:15693946
- flp-21 (GLGPRPLRF-amide): (Nematoda Life Stage, in situ reporter) PMID:28143932; (Nematoda Life Stage, in situ reporter) PMID:19349961
- tph-1 (Biopterin-dependent aromatic amino acid hydroxylase family profile domain-containing protein): (Nematoda Life Stage, in situ reporter) PMID:33378642
- lin-41 (Protein lin-41): (Nematoda Life Stage, expression assay) PMID:35622497
- flp-12 (FMRF-Like Peptide): (Nematoda Life Stage, in situ reporter) PMID:33378642
- gcy-21 (Receptor-type guanylate cyclase gcy-21): (Nematoda Life Stage, in situ reporter) PMID:16547101; (Nematoda Life Stage, in situ reporter) PMID:33378642
- cng-2 (Cyclic nucleotide-binding domain-containing protein): (Nematoda Life Stage, in situ reporter) PMID:23886944
- mapk-15 (Mitogen-activated protein kinase 15): (Nematoda Life Stage, in situ reporter) PMID:28745435; (Nematoda Life Stage, in situ reporter) PMID:29301909
- ops-1 (G-protein coupled receptors family 1 profile domain-containing protein): (Nematoda Life Stage, in situ reporter) PMID:28193866
- ncr-1 (NPC intracellular cholesterol transporter 1 homolog 1): (Nematoda Life Stage, in situ reporter) PMID:15509773
- lin-11 (Protein lin-11): (L4 larva Ce, expression assay) PMID:32814896; (Nematoda Life Stage, in situ reporter) PMID:11546744
- kvs-1 (BTB domain-containing protein): (Nematoda Life Stage, in situ reporter) PMID:12533541
- rdl-1 (Rentinal Degeneration 3-Like): (Nematoda Life Stage, in situ reporter) PMID:29282322
- ceh-18 (Homeobox protein ceh-18;POU domain protein): (L4 larva Ce, in situ reporter) PMID:32814896
- ceh-48 (One cut domain family member): (L4 larva Ce, in situ reporter) PMID:32814896
- nhr-67 (Nuclear hormone receptor family member nhr-67): (Nematoda Life Stage, in situ reporter) PMID:19641012
- ceh-23 (Homeobox protein ceh-23): (L4 larva Ce, expression assay) PMID:32814896
- dyf-3 (Clusterin-associated protein 1 homolog): (Nematoda Life Stage, in situ reporter) PMID:15713455
- gpa-3 (Guanine nucleotide-binding protein alpha-3 subunit): (Nematoda Life Stage, in situ reporter) PMID:33378642; (Nematoda Life Stage, in situ reporter) PMID:9055081
- srv-1 (Serpentine receptor class V-1): (Nematoda Life Stage, in situ reporter) PMID:29293491
- dyf-11 (TRAF3-interacting protein 1): (Nematoda Life Stage, in situ reporter) PMID:15693946
- ceh-58 (Homeobox domain-containing protein): (L4 larva Ce, expression assay) PMID:32814896
- pros-1 (Homeobox protein prospero homolog 1): (L4 larva Ce, in situ reporter) PMID:32814896
- ceh-30 (Homeobox protein ceh-30): (L4 larva Ce, in situ reporter) PMID:32814896
- K07C11.10 (BBSome-interacting protein 1): (Nematoda Life Stage, in situ reporter) PMID:15693946
- daf-25 (Dauer abnormal formation protein 25): (Nematoda Life Stage, in situ reporter) PMID:21124868
- ida-1 (Receptor-type tyrosine-protein phosphatase-like ida-1): (Nematoda Life Stage, in situ reporter) PMID:11086294
- srh-71 (Serpentine Receptor, class H): (Nematoda Life Stage, in situ reporter) PMID:29293491
- osm-3 (Osmotic avoidance abnormal protein 3): (Nematoda Life Stage, in situ reporter) PMID:7714894
